SUZ12
Homo sapiens, miEAA, NPInter mature

microRNAs (124):
hsa-miR-100-3p hsa-miR-1184 hsa-miR-1205 hsa-miR-1243 hsa-miR-1248 hsa-miR-1252-5p hsa-miR-126-3p hsa-miR-1261 hsa-miR-1270 hsa-miR-1272 hsa-miR-128-3p hsa-miR-1293 hsa-miR-130a-3p hsa-miR-130b-3p hsa-miR-138-2-3p hsa-miR-144-3p hsa-miR-146a-3p hsa-miR-147b-3p hsa-miR-15b-3p hsa-miR-16-1-3p hsa-miR-17-3p hsa-miR-185-3p hsa-miR-188-3p hsa-miR-19a-3p hsa-miR-19b-1-5p
hsa-miR-200b-3p hsa-miR-200c-3p hsa-miR-202-3p hsa-miR-204-5p hsa-miR-205-3p hsa-miR-21-3p hsa-miR-210-3p hsa-miR-211-5p hsa-miR-2113 hsa-miR-216a-3p hsa-miR-222-3p hsa-miR-2278 hsa-miR-23b-3p hsa-miR-26a-1-3p hsa-miR-26a-2-3p hsa-miR-27a-3p hsa-miR-27b-3p hsa-miR-298 hsa-miR-299-3p hsa-miR-301a-3p hsa-miR-301b-3p hsa-miR-302a-3p hsa-miR-302c-3p hsa-miR-302f hsa-miR-30a-3p
hsa-miR-30b-3p hsa-miR-30c-1-3p hsa-miR-30d-3p hsa-miR-30e-3p hsa-miR-3143 hsa-miR-3146 hsa-miR-320a-3p hsa-miR-320b hsa-miR-320c hsa-miR-320d hsa-miR-337-3p hsa-miR-340-3p hsa-miR-342-3p hsa-miR-34a-3p hsa-miR-363-3p hsa-miR-3681-3p hsa-miR-373-3p hsa-miR-410-3p hsa-miR-421 hsa-miR-425-3p hsa-miR-4260 hsa-miR-4272 hsa-miR-4282 hsa-miR-4287 hsa-miR-429
hsa-miR-4295 hsa-miR-4306 hsa-miR-4310 hsa-miR-454-3p hsa-miR-489-3p hsa-miR-496 hsa-miR-505-3p hsa-miR-509-3-5p hsa-miR-509-3p hsa-miR-513a-3p hsa-miR-516b-3p hsa-miR-518a-3p hsa-miR-518d-3p hsa-miR-520d-3p hsa-miR-541-3p hsa-miR-545-3p hsa-miR-548a-5p hsa-miR-548b-3p hsa-miR-548c-3p hsa-miR-548d-3p hsa-miR-548h-5p hsa-miR-548i hsa-miR-548j-5p hsa-miR-548n hsa-miR-548t-5p
hsa-miR-548u hsa-miR-548w hsa-miR-551b-3p hsa-miR-556-3p hsa-miR-559 hsa-miR-561-3p hsa-miR-579-3p hsa-miR-590-3p hsa-miR-608 hsa-miR-616-3p hsa-miR-620 hsa-miR-621 hsa-miR-623 hsa-miR-641 hsa-miR-642a-5p hsa-miR-654-3p hsa-miR-6866-3p hsa-miR-7-2-3p hsa-miR-767-3p hsa-miR-876-3p hsa-miR-885-3p hsa-miR-888-3p hsa-miR-9-3p hsa-miR-92a-2-5p
